microRNA set: GO0009804 coumarin metabolic process
Species: Homo sapiens
Database: miEAA, miRWalk GO mature

microRNAs (1):
- hsa-miR-26b-5p
